Psychomotor Agitation
Homo sapiens, DisGeNET, all sources

UMLS: C3887612
Class: Finding

Score 0.3 or more (4):
MAPT, ADCYAP1, CACNA1C, RAI1

Score 0.1 to 0.3 (22):
AMT ATRX CLN8 GCSH GLDC GRN HSD17B10 PAK3 PRNP PSEN1 VCP KDM5C SQSTM1 SLC25A13 RNF13 CHMP2B TREM2 TMEM106B NGLY1 SLC19A3 C9orf72 TSEN54
